Organism: Rattus norvegicus
Source: miEAA, miRWalk GO mature

microRNAs (2):
rno-miR-7a-5p, rno-miR-327

microRNA set: GO0006817 phosphate ion transport
